Organism: Mus musculus
Source: TFLink, small- and large-scale evidence

Targets (2):
Vegfa, Vegfb

Transcription factor: Hdgf (heparin binding growth factor)
